Organism: Homo sapiens
Source: DISEASES (Jensen lab), knowledge channel; confidence from 1 to 5

Genes annotated directly: confidence 5, MedlinePlus (18):
- FSHR (follicle stimulating hormone receptor)
- FTO (FTO alpha-ketoglutarate dependent dioxygenase)
- AOPEP (aminopeptidase O (putative))
- SUOX (sulfite oxidase)
- RAD50 (RAD50 double strand break repair protein)
- HMGA2 (high mobility group AT-hook 2)
- LHCGR (luteinizing hormone/choriogonadotropin receptor)
- GATA4 (GATA binding protein 4)
- DENND1A (DENN domain containing 1A)
- INSR (insulin receptor)
- YAP1 (Yes1 associated transcriptional regulator)
- KRR1 (KRR1 small subunit processome component)
- THADA (THADA armadillo repeat containing)
- ERBB4 (erb-b2 receptor tyrosine kinase 4)
- RAB5B (RAB5B, member RAS oncogene family)
- AR (androgen receptor)
- TOX3 (TOX high mobility group box family member 3)
- FSHB (follicle stimulating hormone subunit beta)

Term: ICD10:E28
